# Acute mountain sickness

Organism: Homo sapiens
Source: Enrichr library Rare Diseases AutoRIF ARCHS4 Predictions
Set type: genes associated with a disease
Resource: https://amp.pharm.mssm.edu/geneshot/

Genes (200):
A1CF, A2M, ABCD1, ABCG8, ACAA1, ACOX2, ACSL1, ACSM5, ADH1A, ADH6, AFM, AGT, AGXT, AHSG, AKR1C4, ALB, ALDH4A1, AMBP, ANG, ANGPTL3, ANO6, ANPEP, AOX1, APOA5, APOC1,
APOC2, APOC3, APOC4-APOC2, APOH, ARG1, ARHGEF10L, ARHGEF11, ASGR1, ASGR2, ATRN, BAAT, BCL3, C1QC, C1R, C1RL, C1S, C2, C3, C4A, C4B, C4BPA, C5, C6, C8A, C8B,
CD68, CEBPB, CERS2, CFB, CFI, CHMP4B, CPB2, CREG1, CTSA, CTSZ, CYP27A1, CYP2C18, CYP2C8, CYP2C9, CYP2D6, CYP4F2, DPYS, ENTPD5, EPHX1, F11, F2, F5, F7, F9, FCGRT,
FGA, FGB, FGG, FGL1, FMO5, FTCD, FURIN, G6PC1, GAA, GJB1, GLUD1, GLYCTK, GNS, GRINA, GRN, H6PD, HAO1, HGD, HGFAC, HNF4A, HNMT, HP, HPD, HPN, HPR,
HPX, HSD17B6, ICAM1, IGF2R, IL13RA1, INF2, INHBC, ITIH1, ITIH2, ITIH3, ITIH4, KHNYN, KNG1, LAMP1, LRP1, MAOB, MAT1A, MBL2, MGAT1, MGAT4B, MST1, MST1P2, NAGLU, NINJ1, NR1H4,
NR1I2, NUCB1, OAF, OGFR, ORM1, ORM2, OSGIN1, OTC, P4HB, PAH, PC, PCK2, PFKFB3, PLEKHM2, PLG, POR, PROC, PRODH2, PSAP, PXDC1, RP11-903H12.5, RP5-966M1.6, RRBP1, RXRA, SAA4,
SDF4, SEC16B, SELENOP, SEMA4G, SERPINA1, SERPINA11, SERPINA4, SERPINA5, SERPINA7, SERPINC1, SERPIND1, SERPINF2, SERPING1, SIRPA, SLC12A4, SLC22A1, SLC22A7, SLC28A1, SLC2A2, SLC38A3, SLC39A14, SLCO1B1, SLCO2B1, SPHK1, SPSB1,
SQOR, SQSTM1, SRC, STOM, TDO2, TF, TGOLN2, TICAM1, TJP2, TMBIM1, TMEM127, TMEM176A, TMEM63B, TMT1A, TNIP1, TNS3, TOM1, TPCN1, TRIP10, UGT1A4, UGT2B10, UGT2B4, UGT2B7, VNN1, VTN
